Organism: Mus musculus
Source: PTMsigDB
Category: kinase substrate sites curated by PhosphoSitePlus

Substrates and sites (8):
- Cd4 (CD4 antigen): S432
- Irs1 (insulin receptor substrate 1): S1097
- Ncoa1 (nuclear receptor coactivator 1): S1271; S1272
- Ndrg2 (N-myc downstream regulated gene 2): S332
- P46099: S50
- Pdpk1 (3-phosphoinositide dependent protein kinase 1): S532; S504
- Rdx (radixin): T564
- Spn (sialophorin): S347

Kinase: PKCT/Prkcq
